# BL2254 (PRKRIR)

Organism: Homo sapiens
Source: Harmonizome dataset NURSA Protein Complexes
Set type: protein complex
Association: protein-protein complex associations by identification of protein in complex recovered using IP-MS
Measurement: protein complex by immuno-precipitation followed by mass spectrometry

Genes (90):
- ACTB (actin beta)
- ACTC1 (actin alpha cardiac muscle 1)
- ACTN4 (actinin alpha 4)
- ANP32A (acidic nuclear phosphoprotein 32 family member A)
- ANXA1 (annexin A1)
- ARHGEF6 (Rac/Cdc42 guanine nucleotide exchange factor 6)
- ARHGEF7 (Rho guanine nucleotide exchange factor 7)
- B3GLCT (beta 3-glucosyltransferase)
- BPIFA1 (BPI fold containing family A member 1)
- CAPN1 (calpain 1)
- CCT2 (chaperonin containing TCP1 subunit 2)
- CCT4 (chaperonin containing TCP1 subunit 4)
- CCT6A (chaperonin containing TCP1 subunit 6A)
- CCT8 (chaperonin containing TCP1 subunit 8)
- CLIC1 (CLIC family member 1)
- CRBN (cereblon)
- DCD (dermcidin)
- DDB1 (damage specific DNA binding protein 1)
- DSP (desmoplakin)
- EEF1A1 (eukaryotic translation elongation factor 1 alpha 1)
- EEF1A2 (eukaryotic translation elongation factor 1 alpha 2)
- EEF1B2P3 (eukaryotic translation elongation factor 1 beta 2 pseudogene 3)
- EEF1D (eukaryotic translation elongation factor 1 delta)
- EEF1G (eukaryotic translation elongation factor 1 gamma)
- EIF1B (eukaryotic translation initiation factor 1B)
- EIF4A1 (eukaryotic translation initiation factor 4A1)
- ENO1 (enolase 1)
- ENO3 (enolase 3)
- FASN (fatty acid synthase)
- FBXL20 (F-box and leucine rich repeat protein 20)
- FHL2 (four and a half LIM domains 2)
- GANAB (glucosidase II alpha subunit)
- GAPDH (glyceraldehyde-3-phosphate dehydrogenase)
- GPI (glucose-6-phosphate isomerase)
- H2AC8 (H2A clustered histone 8)
- HNRNPU (heterogeneous nuclear ribonucleoprotein U)
- HSP90AA1 (heat shock protein 90 alpha family class A member 1)
- HSP90AB1 (heat shock protein 90 alpha family class B member 1)
- HSP90B1 (heat shock protein 90 beta family member 1)
- HSPA1B (heat shock protein family A (Hsp70) member 1B)
- HSPA1L (heat shock protein family A (Hsp70) member 1 like)
- HSPA5 (heat shock protein family A (Hsp70) member 5)
- HSPA8 (heat shock protein family A (Hsp70) member 8)
- HSPD1 (heat shock protein family D (Hsp60) member 1)
- IMPDH2 (inosine monophosphate dehydrogenase 2)
- IQGAP1 (IQ motif containing GTPase activating protein 1)
- KPNA2 (karyopherin subunit alpha 2)
- KPNB1 (karyopherin subunit beta 1)
- LDHA (lactate dehydrogenase A)
- LDHB (lactate dehydrogenase B)
- LYZ (lysozyme)
- MARS1 (methionyl-tRNA synthetase 1)
- MDH1 (malate dehydrogenase 1)
- NACA (nascent polypeptide associated complex subunit alpha)
- PAK1 (p21 (RAC1) activated kinase 1)
- PCMT1 (protein-L-isoaspartate (D-aspartate) O-methyltransferase)
- PCNA (proliferating cell nuclear antigen)
- PFAS (phosphoribosylformylglycinamidine synthase)
- PFKP (phosphofructokinase, platelet)
- PGK1 (phosphoglycerate kinase 1)
- PKM (pyruvate kinase M1/2)
- PRDX6 (peroxiredoxin 6)
- PSMB1 (proteasome 20S subunit beta 1)
- PSME3 (proteasome activator subunit 3)
- RAB1B (RAB1B, member RAS oncogene family)
- RAB33B (RAB33B, member RAS oncogene family)
- RAN (RAN, member RAS oncogene family)
- RNASE4 (ribonuclease A family member 4)
- RPL11 (ribosomal protein L11)
- RPS27A (ribosomal protein S27a)
- RPSA (ribosomal protein SA)
- RRM2 (ribonucleotide reductase regulatory subunit M2)
- SET (SET nuclear proto-oncogene)
- TCP1 (t-complex 1)
- TK1 (thymidine kinase 1)
- TKT (transketolase)
- TPM2 (tropomyosin 2)
- TPM4 (tropomyosin 4)
- TPR (translocated promoter region, nuclear basket protein)
- TRIM28 (tripartite motif containing 28)
- TRIM33 (tripartite motif containing 33)
- TRIP13 (thyroid hormone receptor interactor 13)
- TUBA1B (tubulin alpha 1b)
- TUBA3E (tubulin alpha 3e)
- TUBA4A (tubulin alpha 4a)
- TUBB (tubulin beta class I)
- TUBB4B (tubulin beta 4B class IVb)
- TUBB6 (tubulin beta 6 class V)
- UBA1 (ubiquitin like modifier activating enzyme 1)
- XPO1 (exportin 1)
